Organism: Mus musculus (genes given as human orthologs)
Source: Harmonizome dataset Allen Brain Atlas Adult Mouse Brain Tissue Gene Expression Profiles
Set type: tissue
Association: gene-tissue associations by differential expression of gene across tissues
Measurement: gene expression by in situ hybridization

High expression (1002):
CRABP1, ATOH1, SETDB2, RCCD1, ZFP64, TEAD2, ANKS6, FAM217A, ESYT3, CRX, CDHR2, S100PBP, TCEA3, MOB3A, UGT2B10, BAG2, DDX55, LARS2, PRPSAP1, CFD, RABL2A, FEZF1, WASHC4, ETS2, SERPINA3,
TAF9B, RPL5, SLAMF1, RRH, USP27X, DCAF12, HSD3B7, MBOAT7, SSR1, EIF4E3, TFCP2, MCFD2, GLOD5, GTF2H2, NLRP5, NR5A1, TUB, GALNS, MRGPRX2, POLR1D, PRPSAP2, GASK1A, C14orf119, TMEM179, RNF138,
POLDIP3, AGRP, CCDC8, MEOX2, RP1L1, VPS52, EID2B, ACP1, ITK, FNDC9, DISP3, CPNE3, ULK3, CIMAP2, AMIGO2, KEAP1, IL17RE, GPR35, GSTZ1, SELPLG, LONRF3, SENP7, MTX2, RPL3L, TMEM175,
CSTA, TUT1, SGPP1, KISS1R, AR, FAM227A, CYP21A2, CEP68, KCNK2, ATG16L2, OPRL1, RPN1, CLBA1, DYNC2H1, TMEM35A, HYAL3, PSME3, MTNAP1, ZMYM4, IFT27, CITED1, SLC22A13, METTL22, BTG3, TRIP4,
AKR1B10, CD8B, BANK1, TCEA2, INTS3, AGL, TNRC6B, LCN2, PAPSS1, KMT5B, SSH3, MRPL32, STARD7, PRSS50, SPEM2, RTL5, ESR1, UTF1, TARS1, CDH2, GUCD1, DNAAF2, GRHL2, CROCC, SND1,
CBX5, POPDC1, GCC1, RPL21, PCSK1N, FBXO10, P2RY14, TP53RK, ERP29, DDX19B, GNB3, NXPE2, DRAM1, SPINT2, P4HA2, GTF3C2, NXF1, CUTC, LRR1, FAM53C, ITGA10, PLAGL1, ALOX12, MORN1, KDM4C,
SMTNL2, DHCR7, FKBP6, TMEM9, TNPO1, RAD51B, NPY1R, TMEM80, KLHL36, CNN2, P3H3, SEMA4F, ARMC10, USP11, MS4A8, ARMCX3, OAF, POMC, MRGPRE, GPX3, STXBP2, TOP3A, PLEKHA3, MEMO1, GARNL3,
DCLRE1B, FOXJ2, NOP56, SEZ6L, ADGRL2, PLXNC1, FAM32A, GALNT16, MOV10, GTF2I, IGFBPL1, SIRT4, ANAPC5, FCRLA, BYSL, FAM193A, ACIN1, LSM14A, TOMM20, REXO2, PNMA3, SCG5, EIF4A3, ASB4, IL27RA,
ZNF346, SYT5, PNMA8B, RD3, TMC4, IGSF23, SWI5, IL7, EEF1A1, PRPF3, GRB7, USP43, PER2, RPS25, NOP58, SPMAP2, EMC3, HAND1, RGS3, CCDC15, EPB41L4B, LCA5L, N4BP1, HOXD10, SLC13A5,
TXNDC5, ANKRD34A, CALB1, DYRK1A, GNB2, DONSON, ARHGDIA, FAM117B, HSPA1L, TBC1D10C, TMEM190, GCK, SMAD5, KPRP, MRPS23, BRD1, FCER1G, ASCL2, ADGRL3, LIN28B, MKI67, KISS1, HM13, VIL1, FSCN2,
ADGRG1, LGALS8, RPS2, CLPTM1, PRSS41, CUL4A, GPR149, NLRP9, SDC4, DAAM1, CCDC138, COQ8B, VSIR, COPZ1, IPO9, CACNA2D1, EPS8L1, PRDM6, FAF2, RPL35A, SBSN, GGA2, TYR, DDX39A, HERC1,
CCN4, PGR, SCN7A, VKORC1L1, MESD, NT5DC2, SOX12, DNAJC16, IL10RB, SCRG1, NR0B1, LAMA4, LRPAP1, ALG14, CTSS, GDPD2, PODXL2, KRT1, CDKN2C, RMDN2, NOL3, SCAMP3, SPTLC3, RPS12, ANKRD10,
TIMCC, CRTC3, ATIC, MAGED1, N4BP2L1, SPATA24, ISL1, SGCZ, PPY, RPS24, RPL11, DNAJB4, TMEM89, STARD3NL, TOMM6, SPEF2, CASP3, C4orf17, ISYNA1, MORF4L2, SYNGR3, GTF2H1, TMEM248, BRWD1, SLC6A6,
PSMB4, MAGEL2, GGCX, GNPNAT1, MACIR, CUL7, NGB, PEG10, BTNL2, NIPAL4, PXYLP1, KANSL1, TTC24, CDH13, RPS6KA6, NXPH3, CCL24, PCTP, SOX11, PTPRN, TMEM67, ID4, E2F2, PRKCSH, IDO1,
HOOK3, STAB1, GLO1, PAM, RETN, REV3L, LIN54, CYBB, GET1, RER1, ITIH3, ALDH9A1, B4GALT4, ZMYM5, RAB11FIP3, GPC3, RREB1, NLRC4, ADCY6, TP53, NPDC1, BEAN1, MED21, FRZB, VTI1B,
GPC4, LANCL1, GPR85, DOK2, CSTF2, TRA2B, ADCYAP1, SLC49A4, ALPK3, SPTSSB, CAPNS1, GATC, ADISSP, TMEM40, YME1L1, HSD17B13, RCAN1, OMP, ECEL1, GTSE1, ALOX12B, CD300LD, TNFRSF8, DNAH1, RPL30,
DNTT, PIGL, RASA1, RYBP, KLHL34, NLGN2, KLHL10, RIPK3, SECTM1, MAJIN, C9orf152, CTH, DHX34, CTDSPL2, CASP4, MLC1, ADGRE5, EFNA5, GOLM2, LINGO4, SEC61A2, PKD1L1, IL4R, CXCL10, EGF,
GOLGA5, SFPQ, OSGEP, FBXW5, FASTKD4, FTSJ3, SNTG1, FOXD4, EIF3M, TRO, ANAPC4, ANKS4B, EPM2AIP1, MKNK1, STEAP3, TRIM28, RPS19, PRRC2C, RNASE2, UCK2, SLC38A5, SURF4, PAK3, PSMA8, LRCH2,
RPS26, HSPB7, PLXNA3, SQSTM1, PNLIP, ERG, GJD4, SSBP4, CD86, RNF121, ARHGAP36, RBL1, TBPL2, BCL2L14, RNPS1, CNFN, GABRB1, MCM3AP, KCNA5, IFT81, SULT1C3, CPA4, SMTN, MARS1, PP2D1,
CDK5, SNAI3, BTLA, GNAI2, CBLC, CPSF4, FOXB1, SDC2, MED27, MROH7, C18ORF21, NRARP, SST, ZMYM3, CRYBG2, STX3, PCDHGC4, ARG1, KHDRBS2, AKAP8, ADAMTS3, AATF, TMEM266, KMT5C, ZSCAN10,
VPS37C, RSPH6A, PKP3, GPR101, NAA20, IL4, SLIT2, DPEP2, SIX1, SCAMP4, SCAP, KIDINS220, SLC26A8, PSMB10, TMEM164, LMAN1L, PPM1N, RAD51, PIK3C2G, XIRP1, EXOC3L2, MMP7, HOXA3, RPS23, WDR72,
CREM, GAMT, VAV1, ZFYVE27, BMP15, OGFOD1, IRGQ, CD44, TMEM171, LY6H, DICER1, RFXANK, SLTM, CFAP418, OBI1, RPS21, RHOF, TSHR, PRG3, SMC5, ABCC9, GCA, PLSCR3, COLEC11, VPS13C,
AIMP2, PIERCE2, EGFL7, CISH, RAX, MATN4, MEST, RPP21, GATA5, FGFR4, LY9, LAT2, TRRAP, ENO4, CSPG5, CDH4, HACD4, CLEC11A, LGALS12, ADIPOQ, PDYN, AADAT, DNER, PSME1, CFAP410,
DDX39B, AK2, PLAC8L1, BCL2L10, RAB27A, CHIA, EMC6, WFDC8, RPS15, ME2, MASP2, PMVK, MAPKAPK5, ALPG, MC3R, ACP2, SLC5A3, SUFU, MOSMO, SERGEF, ZNF580, ZNF383, CYP24A1, WNT8A, TRAIP,
WRAP73, MTMR10, HSPA13, BBS10, ASB7, LRRC52, NAA80, BAZ2B, ASCC2, DYRK1B, BLCAP, NENF, BAIAP3, GPR171, SAP18, ASB6, DNAJC17, CYP26A1, SHCBP1L, KIF15, C7orf25, MAN2C1, MAIP1, WDR55, CHD2,
PPP1R9A, SNX3, P4HTM, TRAPPC12, TFAP2B, TMEM128, MPZL2, TMEM37, CCT7, CNOT10, RDH12, ABTB1, CRYZ, FRAT1, NOTCH4, DPM3, RIOK3, TJAP1, ZNF672, FAM216A, HDAC6, GATA2, RPL8, CFAP58, ZC3H12A,
SLPI, GRB10, SGCE, GDPGP1, SRSF2, SLC38A10, GHRH, IGSF1, LEPR, SOD3, GFRA3, RNF139, NPY2R, RPL37A, HPDL, LY6D, ITGB1BP1, KCNE3, TMEM185B, DLK1, HTR3B, KIF17, CAMK1G, CDRT4, COL6A2,
CLHC1, FLNA, CFAP77, LYSET, RABIF, IRF8, MAP3K19, PARP9, RSPH3, LEP, CMTM4, SDF4, CPSF7, ZBTB12, ISLR, CDC7, PRMT1, NLRX1, ZG16, TMEM106C, TAC3, KIAA1328, GDF9, BIRC6, OCSTAMP,
VEZF1, CLDN4, C1orf56, MAPK3, CAMSAP1, CCDC187, RAB9B, TOM1, FGF23, RRAD, SIGIRR, IST1, RRP12, C14orf180, C11orf91, LTC4S, BTBD7, PARD6B, MCM3, CNIH2, GHRHR, FASTKD5, PLA2G6, TM7SF3, MED8,
TTC4, SARAF, EPOR, MATCAP2, RPS6KL1, COMMD8, QPCTL, FZD5, USF1, VKORC1, ZCCHC9, COG2, ACCS, GAL, GRIK5, PICK1, C2orf68, AADAC, PLK4, ORMDL3, TMT1B, ILKAP, PDIA6, KMO, BBS9,
RIPPLY3, PLIN5, PMCH, NAPRT, SELL, AEBP2, TRIM27, SLC25A38, MSRB2, FAM110C, RIC1, NUCB2, SNU13, BCL2L12, NUBP2, PRKD3, MTRF1L, NUP58, OR5J2, BLK, CORO1C, WNT5A, XPR1, CHSY1, MAEL,
TMEM107, CA3, PDIK1L, ADAMTS1, TTC39A, KCNV2, LRRC10, MYD88, TRABD, MINDY4, MARCO, SMARCA1, ZDHHC2, ADAMDEC1, AARSD1, TNXB, DMTF1, C19orf53, CDK20, VMA22, ASB15, HDC, UFSP1, MYOZ1, GLYR1,
DERL2, GAS2L1, ODAD4, FNDC7, PDILT, BUB3, FBXO17, MANSC1, AGPAT5, RPS3, JAK2, LRRC42, TSTD1, COL19A1, ADAM29, ZHX2, RPGR, RPL15, ARVCF, CD200, NYAP1, VAT1, CPXM1, PCDH17, PYROXD2,
TEX9, THAP1, TRMT2A, SYCE1, UBE2Q2, WDR6, DNAJB9, CAV3, RAB22A, QTGAL, HNRNPD, RPL18A, SLC9A6, MAP3K1, HOXA4, LYPD3, RCC1, TMEM176A, GPS1, TSLP, LZTFL1, HEMGN, VANGL2, CDK5R2, SLC29A3,
SUB1, GPRASP3, ZFR, SLC16A10, HMGB4, SENP6, EARS2, PROZ, DENND1A, SNX4, NDN, PRND, CYP1A1, FAM162B, DOC2A, CXCL3, DPH6, HDGFL3, CCL2, LIN7C, TNRC6A, HP1BP3, SPATA4, CD99L2, BLOC1S1,
ANXA13, CCNB1, ASPM, CST11, BICC1, RHBDD2, MEIG1, ZNF8, MGAT1, EID1, ERN1, CAAP1, ERH, IP6K2, AKAP8L, MAST1, GFPT2, MEN1, RECQL5, NECTIN3, IFNLR1, MTIF2, NR3C1, P2RY6, SYTL5,
GSTM2, ZMYM6, ERP44, UNC119, ATP2C2, LCA5, SSBP1, SRSF10, OR13A1, SLC35A1, SSR3, SFXN1, ZNF488, GJB5, DIO2, CA8, MRGPRX3, CHAC2, ELOF1, CMTM8, CLCC1, FAAP100, PLA2G5, GEMIN4, NAB2,
CENPN, JPH2, DDX5, GPR142, MED7, CDC73, HES7, DCP1B, PECR, CNOT6L, ACSL1, ZFYVE19, SYDE1, SIGLECL1, EFHB, TMBIM6, GANAB, CCDC80, SCG2, CBLN1, RABL3, CXCL17, LYRM2, DNAJC11, SFXN2,
ANKRD2, RPS27L, NAA35, SLC6A19, RNF144B, BSND, CNPY3, PXN, AMPD3, TMPRSS11A, SRSF9, BIRC5, C16orf96, SART1, UBP1, TRDN, TMEM176B, GSX2, UBD, NAGPA, NDUFC2, TAF6, DDOST, OXLD1, GCLC,
PTH, RANGAP1, TMPRSS11D, PPP1R7, TRIL, KIF2C, HBS1L, TSLIG2, ZCCHC18, UGT3A1, CERS5, EDNRA, REC8, LTF, FHAD1, CARMIL3, CYB5B, ARL4A, CA4, GPLD1, CTSV, ZNF43, FOXL1, HYCC1, MAP7D3,
CTDSP1, MTMR9

Low expression (591):
STAT2, C16orf90, JMJD4, CLGN, AFAP1, TSLIG3B, CHRNA5, PROS1, TRIM14, NUDT22, MINDY3, EIF2A, HOXB5, IL13, PXMP4, PDE12, POLR1E, ZNF688, RHOBTB1, VGLL3, MGAT5B, EIF2AK3, KCTD18, NEK6, EHBP1,
ARAP3, ZNF526, NREP, DDIT4, DUSP23, TAX1BP3, SLC25A13, MAP3K13, NAA50, CXXC5, ORC1, TGS1, HEATR3, RASL12, C15orf61, RGS7BP, IGF1R, TFIP11, FMR1, ANKRD34C, B4GALNT3, LDAF1, SGMS2, INPP5J, SH3PXD2A,
IFT20, CCDC33, GARRE1, TLK2, TRIM16, TMEM230, LTB, YBX2, SPATC1, SGK2, FURIN, RECQL, PTPRE, HNRNPH2, COL14A1, TMPRSS5, DEXI, DIAPH3, IL17A, HOXC5, FBXW7, TRIOBP, PLCH1, SS18L2, RAPGEF5,
SORD, HAPLN2, NCAPD2, LOC100129520, PRPF40B, SYT7, MCU, TLK1, ZKSCAN3, SLC50A1, TBL1XR1, MROH6, PITRM1, TCAP, ZNF804A, C11orf87, KLHL38, ASB11, CARF, SUN2, ASB10, TTC21A, TMEM52B, CLMP, LRIG2,
KRT222, RPF1, SGCA, ADCY9, DHX38, GLS2, PYGO2, NDUFAF4, ATP2C1, MTERF1, SLC3A2, NUMB, NDUFV1, GID4, GNAL, GPR160, SCAMP2, CNMD, OARD1, RPS19BP1, OXR1, SEMA3E, TRNP1, TUFT1, TULP1,
ZNHIT1, CYP1A2, JMJD6, SLC75A1, C6orf120, IGFBP2, RHOU, NABP1, CACNG3, SORT1, MLLT6, MRE11, ACVR1, DACT1, ATF7IP2, REEP1, LPIN3, LGI2, CKM, CHM, CDH19, TP53INP2, CPEB3, CCDC60, ABCA5,
FABP2, ATG9A, PPHLN1, APBB2, THAP12, TAS2R38, TMEM11, CENPL, RASGRP4, MGST3, SPATA46, KHDC4, OR11A1, ERRFI1, TBX20, TMEM98, TRAK1, RASSF5, UBE2G1, HACE1, PMEL, SLC17A7, UBALD2, TMED5, FKBP2,
PKP4, CPLX1, WDR36, TRMT2B, ST3GAL6, HOXD1, FAM131B, TMEM151B, OSBP, DHPS, TMTC2, SPHKAP, TTC16, CENPH, PAX5, TSEN15, GNAT3, CD207, FNDC5, TRADD, F5, CORO6, POFUT4, SKP2, TECRL,
UQCRHL, YRDC, PPP2R2D, SPA17, NRIP3, FN3K, HKDC1, RNF145, GCNT3, GPRC5A, ARHGAP44, LIN7A, IER5L, SHROOM2, GPR157, INPP5E, PANX2, PHACTR3, ASB13, USP42, AARS1, ATP6V1G3, MYO5A, CCDC39, CAP2,
WNK4, GTPBP3, YWHAG, ASXL1, ADAMTS7, NAIF1, CEP76, CPA2, ELMOD1, CYTH3, NXPE3, CDK11A, LAMA5, FGF5, RNF43, SLC35C1, SNX17, APOL2, RNF146, BAG5, FOXI2, TM2D1, ARHGAP10, C1orf216, CDCP1,
ARC, EML1, GPR63, EXTL2, ACYP2, GTSF1L, CACNG7, NRN1, ST13, KIAA1217, NOD2, FLT4, FBXO9, KLHDC7A, TBC1D5, RAB38, EID2, HMX2, PTTG1, MED24, CHST9, LOC101928220, UBE3C, RBM3, TKTL2,
PRKCB, GPD1, GLRX, TMEM120A, RAB4A, LAMC3, MED23, UNC50, ACBD5, LZTS2, SLC29A4, SFMBT2, RAB37, RASGEF1B, STEEP1, TMEM185A, DCP2, MEGF9, KCNK6, CDC40, MVP, CADPS, ADCY4, KDM7A, INSR,
TRMT13, KCNA6, SFXN4, PCYT1B, AK9, CTR9, AOC3, TMEM178A, MGME1, PURB, MBD3, RGS6, MRS2, TPCN1, PLAU, ST8SIA5, NPR3, FBXW9, KDM3B, BDKRB2, PPIB, OR13D1, GPHB5, AGK, PIP4K2C,
CUEDC1, ST3GAL5, DOCK9, PPP3R2, TFF1, NLN, C8A, JAKMIP2, PTCD3, C1QTNF5, PCCB, TMEM26, RPGRIP1, CCSER2, SGF29, CIPC, HHATL, PRRT3, CHDH, ADRA1D, USP31, SLC25A53, THOC7, KCNJ11, IPO8,
ASAP2, MICALL1, AHCYL1, CRPPA, MYO1D, SAMM50, UNC79, PEX5L, WDFY2, MFAP4, NSMF, AHDC1, ACBD6, PPARGC1B, LATS2, GPR158, AGAP3, CRLF1, STRIP2, CRAMP1, STARD6, STK38L, PHF24, SCN1A, DCAF6,
TCHHL1, TLCD2, TMEM256, DIPK1A, MTHFS, GCDH, TMEM225, CDYL, ACTG2, CFAP126, EHD3, TM4SF1, MYO18A, ZDHHC8, CSGALNACT1, PC, ZFTRAF1, ACOX2, KIT, ANKMY1, ZNF239, SPIRE1, LRRC59, TJP1, VWA3B,
TRNAU1AP, PCYT1A, PSPN, THEM6, NDUFAB1, SNCB, FKBP8, PLAG1, TMEM151A, DESI1, KCNG4, MRPL55, WDR89, PGP, RAPGEF1, HMGCR, KDM5C, CIT, DPY19L1, GSG1L, MS4A1, EPM2A, PSME4, MEIS2, DNAJC12,
PPP1R1B, RPAIN, RTF2, MRPS18A, LYPLA2, TMEM177, KLF13, RANBP1, ARL6IP6, MSH2, WASF2, WARS2, CLEC4D, HEG1, EPHX4, CCDC85B, SFMBT1, LRRC8E, SVIL, PLEKHO1, CNTNAP1, CHST14, ANAPC11, ARL11, PSMC1,
KCNC3, SPSB3, MME, SIRT1, CCDC43, KCNAB3, RNF220, MSANTD4, STK39, GAL3ST1, SHB, NPR1, G0S2, OCIAD1, CUL3, SCTR, G2E3, KCNA1, TDP2, ASAH2, RYR1, VWC2L, RASSF3, PPP1R14A, REPS2,
SEC14L3, SPRY3, COG4, STAR, TRIM37, STK10, GALNT6, BDP1, SF3B4, KIF27, EAF1, TREML2, MECR, PLPP4, TNKS, SCIN, GAPDHS, DMRTA1, PYGO1, NAXE, TTC28, ASAP1, MAP1LC3A, KIFBP, PRR16,
PPP1CB, SCN4B, ENO3, COQ5, EXPH5, YBX3, SYNDIG1, COX14, NMUR1, IL40, CHRM2, MMP10, IFIT2, SECISBP2L, GPR155, TIMM21, FILIP1L, METTL15, NHEJ1, MIEF1, FAM135A, BRAF, CDK16, NKIRAS1, TOMM22,
ITGA9, NEFL, NLRP10, HEXIM1, HIPK4, NID1, ROBO4, IFNA4, PRKCD, FES, ZNF707, POLDIP2, ELOVL2, ARSJ, PARP2, TIMM10, KLK14, CLTC, RNASE6, PCDHB3, CHCT1, PACRG, PSMB3, MPHOSPH8, IFI16,
MYOF, PISD, PPIL4, KRT32, CEP85, TTC9, ADIPOR1, PXMP2, EIF1AY, CALU, MYBPHL, TBC1D9, ATF4, MAGI3, CASP16P, ABCA6, CDK6, VAMP8, SUCNR1, LATS1, CNOT11, OLA1, ACKR3, FIZ1, KLRG1,
CASZ1, PARD6A, TRPM8, MAX, TAF1C, RABEP1, BORCS8, S1PR2, PIN1, HCFC1R1, UEVLD, ITSN2, EHD1, CCDC70, ACTR6, CSNK1A1

Gene set: Ventromedial hypothalamic nucleus, central part
